Gene list: Regulation of GTPase Activity (GO:0043087)
Species: Homo sapiens
Database: Enrichr library GO Biological Process 2026
Set type: genes annotated to a Gene Ontology biological process
Resource: http://www.geneontology.org/

Genes (97):
FGD1, LRRK2, NF1, GPR137B, RTN4R, ARHGAP44, RASA4, DOCK8, DOCK11, NTRK2, NTRK1, RCC2, SRGAP2, PLXNB3, FGD5, EVI5L, TBC1D20, FGD6, RAPGEF3, ADCYAP1, PROM2, RGS16, RAB11FIP2, SNX18, FGD3,
TBC1D10B, RASGRP2, ADAP1, RAP1A, TBC1D30, NGEF, RGS8, RGS1, EPHA4, KLRK1, NET1, BCAR3, FICD, TBC1D2, ARHGEF5, POPDC1, RACK1, ARHGAP11B, RAPGEF6, ARL2, EVI5, RAP1GAP, SNX9, DOCK10, PRTN3,
ARAP1, RAPGEF1, RGS6, SEMA4D, RIC1, DAB2IP, PLXNB2, SNX13, RALBP1, MMUT, FGD4, S100A10, SH3BP1, NDEL1, FGD2, USP17L2, PLXNB1, RGP1, RAB3GAP2, ECT2, SOD1, SGSM3, TBC1D15, ASAP3, RGS10,
USP6NL, ITGA6, ITGB1BP1, THY1, ARHGAP11A, ALS2, TMED2, ZC3H15, ARFGEF1, RABGAP1, RRP1B, EZH2, GPSM1, SIPA1L1, TBC1D7, RAPGEF2, ODAM, RGS7, LRCH1, DOCK9, ITGB1, SH3BP4
